FRMD4A
Homo sapiens, miEAA, NPInter mature

microRNAs (13):
- hsa-miR-218-1-3p
- hsa-miR-2113
- hsa-miR-149-3p
- hsa-miR-502-3p
- hsa-miR-483-3p
- hsa-miR-296-3p
- hsa-miR-563
- hsa-miR-485-3p
- hsa-miR-302a-3p
- hsa-miR-380-3p
- hsa-miR-626
- hsa-miR-376a-3p
- hsa-miR-581
